Organism: Homo sapiens
Source: Human Protein Atlas

Genes (352):
ARPC4, HAS3, EPS8L2, NUMB, SLC25A39, MALL, FUT6, EDN2, PTHLH, MARK2, CCDC190, RIPK4, DLX4, FUT3, IL1R2, S100P, WDR4, ZNF561, SYNCRIP, EIF6, KRT19, SERPINB1, MACROH2A1, TSPO, GRB7,
GSS, LAMTOR3, YOD1, UCK2, AP3B1, CTNNA1, USP6NL, ARPC3, KCTD5, MDFI, CCNG2, CSTF2, EDN3, LPAR5, ORMDL2, LTBR, BROX, NFE2L2, CAPZA1, MAPK13, CD82, SQLE, CEACAM6, JPT2, RAP2B,
MYOF, MEAK7, CRYBG1, FAM3D, MXD1, PLXNB2, DAPP1, FOSL1, LARGE2, TICAM1, SLC25A43, NIPAL1, ABHD17C, MGST2, PLEKHA7, MGLL, R3HDM4, LRP10, XXYLT1, NBEAL2, TXNDC17, TK1, TLE3, SPINT1, CDCP1,
VPS37B, UPK1A, ESPL1, EHF, SH2D4A, ITPRIPL2, TTLL12, NQO1, GREM1, SH3BP1, CDA, TNFRSF10A, ZNF823, PIAS3, MUC4, DHRS9, CYFIP1, SIRT7, RFFL, KRT3, ARSJ, LGALS9C, PEDS1-UBE2V1, S100A8, PRRG4,
CLEC3A, GPR68, DHRS1, C9orf85, CTTNBP2NL, SPHK1, TAGLN2, CAPN2, BCL10, PLIN3, PPP1CA, APOBEC3B, SOX7, OSTF1, ARPC2, SPNS2, TNFSF18, CLDN7, GPR15LG, CMA1, TMEM184A, GRN, MICALL1, PHLDA1, EGFR,
CD9, CD164L2, AMD1, LCN2, H2BC8, TEN1, TSPAN14, TVP23B, ACOX3, IL23A, VPS4B, RHOD, SH3BGRL3, PTK6, CTNND1, CWH43, CLDN4, KLF5, B3GNT5, SMAGP, NUAK2, WNT5A, RND3, THSD4, SLC7A1,
TPSAB1, SPTLC2, RREB1, RCOR1, SCNN1B, ZNF440, RBBP8NL, MYO19, ITPKC, PABPC1, SERINC2, LPAR6, HDAC1, P2RY1, PTGES, TLR5, TUBA1C, TNFRSF21, MFSD1, TXN, NET1, ISL2, GNAI3, BTC, CPA3,
MAL2, SNX16, SCNN1A, VPS25, TALDO1, ZNF207, GM2A, MED8, ADGRF1, RPL22L1, HCAR3, TAX1BP3, LACC1, BDKRB2, TRAF3IP2, MYL12B, STK24, UPK3B, GAB1, ANXA2, PCDH1, HMGA1, PIGA, SLC1A5, SNX33,
SPIN4, PLP2, S100A9, AMMECR1, CDC42SE1, SACK1H, MPHOSPH6, LTA4H, ARK2N, SNX6, UEVLD, MMP13, ENSG00000289282, CDKN2B, CA1, DSC2, SDC1, RASSF5, TP53I3, FRMD8, EZR, C19orf33, VAMP8, VANGL1, RAB35,
LAMA3, FAM110C, ALDH1A3, TPSD1, HOXA1, ZNF562, TPSB2, BDKRB1, UPK2, LIMK2, GSTP1, APRT, SNX1, RALA, SEMA4B, FCHO2, FOXA1, PUM3, TRPS1, STRN, RAB25, CLCA4, G6PD, RIPK1, BIK,
MYCBP, SLC2A1, DUSP11, CCNYL1, MTPN, MREG, EYA2, SP6, F11R, TMBIM1, RAB11FIP1, ESRP2, TMEM117, CDH26, S100A10, SLK, TMCC3, GABRP, RIT1, SLC35C1, FAM135A, PDCD6IP, ZC3H12A, CPNE3, SNRPB,
SMIM5, HPGD, RASSF9, MYO1E, CCDC6, CLIC1, PYM1, MYEOV, ABT1, LRRC1, KLK11, SOWAHC, OAS1, AP1B1, TTC39B, NIBAN2, HERC6, SAMD9, KLF3, SACK1D, ZSCAN4, GAR1, NHERF1, PROM2, NCOA7,
CHMP2B, TMOD3, DUSP5, PHLDA2, CORO1B, LAMB3, TMPRSS4, ADAM9, YWHAZ, MMP3, RER1, EPN3, UPK1B, PIM1, APEX2, PTPRF, C1orf116, ELF3, FAR1, PLK3, TWF1, PPP4R1, DFFA, C1GALT1, IGSF3,
USP43, NKX6-1, MPZL2, MMP1, NSDHL, LANCL3, ERBB2, ARF6, CNOT12, MACC1, DUOXA2, CSNK1A1, GDPD3, SPTLC1, PGD, PRDM1, ZNF655, CKAP4, ESRP1, H2AC7, ENSG00000258691, CAPG, FUT2, RAB18, GALE,
PADI3, LGALS9B

Gene class: Tissue expression cluster 11: Esophagus - Basic cellular processes
